Gene set: TCF7L2-21901280-H4IIE-RAT
Species: Rattus norvegicus (genes given as human orthologs)
Database: Harmonizome dataset ChEA Transcription Factor Binding Site Profiles
Study: PMID:21901280
Set type: transcription factor binding site profile
Association: gene-transcription factor binding site profile associations from low-throughput or high-throughput transcription factor functional studies
Measurement: association by data aggregation

Genes (565):
CMTR1, SORCS2, OAT, LAMC1, RPL23A, TM9SF4, PRMT1, PBX3, DNAJB12, SCAP, THSD1, DYM, MSH3, CBLC, CUTC, MGAT4A, ELFN1, MRPL30, CD247, BCL2, PPME1, SAMD12, ARHGEF28, PDE7B, TMCO1,
GPAM, WWOX, PDE6A, DSTN, CEP112, THRA, NTRK2, TEC, USP42, BCL9L, PTEN, HCRTR2, ASB13, BAZ1B, ENY2, TIMM8A, CACNA1C, B4GALNT1, CNOT6, NSF, RTN3, ZNF385B, FGGY, SH3RF1, PIGN,
SLC1A2, CARF, RERE, KNSTRN, WSB1, LANCL2, PHLPP1, MTARC1, SEMA5B, DUS2, KCNA1, TCF4, MRPS27, RNF19B, ARID4A, PMM2, GORASP2, NRAP, XKR5, SLC22A23, ZDHHC9, ECI2, PCDH7, CDH2, MLST8,
LYRM1, MAD1L1, MAP3K13, CCDC91, ALCAM, CMIP, JMJD1C, CPT1A, TMEM38A, PPP1R9B, SLC34A1, IDE, ZNF622, CDK19, RRAS2, SLC16A7, LEF1, B4GALT1, TANC1, GOPC, SELENOK, RELL1, PODXL, PIGQ, TTLL12,
CAST, RABL3, SMAD7, PCGF1, MAD2L1, SHANK2, LYG1, LIPA, CD99L2, DISP1, IRS1, EFEMP1, MYO16, DOT1L, DOCK9, GUF1, KLHL6, ASIC2, ARMC8, EIF2B4, DOCK8, IFT54, SLC25A32, PDE8A, SRGAP2,
BABAM2, TOX, AMPH, NNT, DEFB129, RORA, CALD1, RBM33, NCOR2, CACNA1B, ZNF516, SOX6, TTC7A, MECR, P4HA2, CRISPLD2, KCNK3, PTH1R, SH3PXD2A, GRIN1, FAM174A, BACH2, VANGL1, LCA5L, PRICKLE2,
DLGAP2, USPL1, DPP6, ZDHHC4, RHBG, PLEC, MRE11, SLC11A1, MGRN1, EEFSEC, PTPRZ1, USP6NL, MTHFS, GLI2, REN, AEBP2, SEMA4G, TBC1D8, HSD11B1, CTSB, GRAP2, DUSP6, PDE4B, PBX1, SPRED1,
CAMLG, CHMP4C, GADD45A, SLC39A11, WASL, CDKL3, WWC2, SEPHS2, LRRC20, SPINK8, HIPK2, ELAVL3, RNF152, PSMC2, PDS5B, PDGFC, BTC, TMEM164, CYP27A1, LYZ, LHFPL2, TACC1, TST, NEDD9, SLC6A6,
WWTR1, LRRK1, ADCK1, ITPR1, SCFD1, ATP2B2, HABP2, KIF26B, PTPN14, CXADR, DUT, HIP1, DDC, FBP1, RBM47, EXT1, EGFR, SCML4, WDTC1, NCOA4, TXNDC17, ZDHHC15, PTAR1, GRIK3, STARD13,
MMD2, AGAP3, SEMA3E, SLC22A1, AFF1, AGMAT, HSCB, OLFML2A, DYNC2LI1, UBL3, ZNF503, IL33, TASP1, HIVEP1, MPDU1, DPYD, FAM107B, PCMT1, ANO6, NUP205, SLC12A3, DLGAP1, DMGDH, TRIM23, TMEM184B,
PARD3B, BCAS3, DYNC2H1, PRKCZ, GMNN, C9, FADS2, GYS2, HTRA1, UBE2E2, CHIC2, LARGE2, PALMD, TCF20, FCGBP, DLC1, BOD1, TKT, DOCK6, TTC27, FAM20C, PTPRO, VGLL4, NPTXR, OPTC,
GOLGA2, CERS5, ROR1, SFMBT2, MAX, RAD51AP1, TRMT11, DAB1, PCBP3, CUL9, NFIA, SMARCC1, PLA2G6, ZFAND4, HGD, SLC66A1, OPTN, LRP4, TMTC4, TPCN2, FECH, MTHFD2, PLCB1, APAF1, MUC13,
DCLK3, SRPK2, TEF, ARF3, PIM1, LMO4, CTBP2, ADCY1, NARS1, MAGI1, CLIP1, NHEJ1, XKR7, ENO1, WDR70, ABCD3, CDK14, MRFAP1, FAM168A, BLOC1S6, NIFK, PPP3CA, SMPD3, ABTB2, MORN5,
ACBD5, DIP2C, OSTF1, PDE4D, SHLD2, SORD, NID2, ABR, ROBO1, UCK2, CACNA2D1, TBC1D22B, GART, UGT1A5, RIN2, MYO10, LPP, MDFIC, ERICH6, CNTNAP4, ZBTB40, VDAC2, NSMCE2, NINJ2, PASK,
LGTN, SCLY, SS18L1, TRMT1, SPG21, LIPC, ATP10A, RAB11FIP2, RBMS1, SARNP, GLDC, IQUB, COX16, SGPP2, SCYL3, MMD, TNIK, SLC39A14, GNB2, DAB2IP, RB1, ADK, TNNT1, ELMO1, TEAD1,
SSPOP, PTPRK, POU2F3, SLC25A42, HIGD2A, FAHD1, BAIAP2L1, ECE1, RBBP5, RUVBL1, TBC1D2, ADO, NCALD, SCARB2, ATP6V0E2, TM7SF3, LRCH4, PARP3, PRICKLE1, PRCP, PPIL1, BORCS5, ITPK1, ALAD, F11R,
SLC16A10, SLC9B2, SLC13A4, SMARCAL1, SSBP3, PHKA2, SUFU, ACO2, PLB1, EDEM3, ELK4, GRAMD1C, HPX, IRAG1, TXLNB, SCN4A, MGLL, ATP11A, NFIX, TMBIM6, SLC6A3, ETV6, HDAC8, STARD10, DDAH2,
PLEKHA8, LDLRAP1, COBL, SLC7A2, CDK6, SCAMP1, RAB11FIP4, PTPRA, STK3, SCRIB, CDK5RAP1, GRM8, DIS3L2, GNA12, FANCC, SLC6A12, RAI14, EXD2, CIT, ABCC3, PIK3C2B, TRAIP, PTPRJ, ONECUT1, IGSF9,
EPHX1, SPMAP2, MREG, PLPP5, PDE10A, CCDC22, ATP1A2, RIPOR2, MCC, COTL1, TMLHE, PIK3AP1, IFT57, PANX1, RNF216, CREB3L2, ASNSD1, VTI1A, ENTPD5, PIR, MAPKAPK2, RMDN3, DHX9, SEMA3F, LMO7,
PPA2, LIN7C, RFT1, SLC35E2A, PSEN1, SMURF1, EFCC1, QPRT, RFTN1, ABT1, MYOM2, ARHGAP26, GNG7, IFFO2, CD163L1, TAS2R4, RNASEH2B, SLC10A2, STS, NUP93, LPIN1, ZMIZ1, AATF, AGAP1, CCT6B,
GNAQ, MEIG1, PTPA, EPHB1, PAX2, CMBL, PRKCA, G3BP2, PARD3, GPR156, GPR107, CRIM1, CCDC59, MYO1B, MKLN1, YEATS2, DENND2B, SHC2, TSGA10, UBTD1, TNKS, BRPF1, PKM, NADK, EXOC4,
ATM, SH3BP5, ZBTB20, NCSTN, RPLP1, DOC2A, B3GALT4, PSPH, AGO2, EIF3E, SF3B3, TOPORS, TWF1, TRAK2, EGLN3, SSH2, TMPRSS6, NMNAT3, SACK1D, PLA2G12A, SH3BGRL, NCEH1, DNM3, CKAP2, PITPNB,
GAS6, TDG, HPCAL1, CHCHD6, PRTFDC1, TECTB, INTS7, ROS1, CHD2, RNF43, ASAP1, KCNB2, KLF15, SPPL2A, THADA
